spleen development
Xenopus tropicalis, Gene Ontology annotations

The process whose specific outcome is the progression of the spleen over time, from its formation to the mature structure. The spleen is a large vascular lymphatic organ composed of white and red pulp, involved both in hemopoietic and immune system functions.

Identifier: GO:0048536
Parent terms: is a hematopoietic or lymphoid organ development
Aspect: biological process
Evidence codes: IMP mutant phenotype; ISS sequence or structural similarity

Genes annotated directly (2):
- rpsa (ribosomal protein SA): acts upstream of or within, IMP PMID:30337486
- tcf21 (transcription factor 21): acts upstream of or within, ISS
